# VEGF-A complex (GO:1990150)

Organism: Mus musculus
Source: miEAA, GO Annotations indirect mature

microRNAs (20):
- mmu-miR-150-5p
- mmu-miR-93-5p
- mmu-miR-16-5p
- mmu-miR-329-3p
- mmu-miR-17-5p
- mmu-miR-466i-3p
- mmu-miR-146a-5p
- mmu-miR-106a-5p
- mmu-miR-539-3p
- mmu-miR-17-3p
- mmu-miR-15a-5p
- mmu-miR-499-5p
- mmu-miR-466f-3p
- mmu-miR-29b-3p
- mmu-miR-362-3p
- mmu-miR-126a-3p
- mmu-miR-20b-5p
- mmu-miR-381-3p
- mmu-miR-340-5p
- mmu-miR-20a-5p
